MPF complex
Homo sapiens, Enrichr library Jensen COMPARTMENTS

Set type: proteins located in a subcellular compartment
Resource: http://compartments.jensenlab.org/

Genes (9):
H1-0, CKS1B, CCNB1, CD248, WDR7, CDK1, CKS1BP7, CKS2, RHO
